Disease: bronchiectasis 3
Species: Xenopus laevis
Database: Alliance of Genome Resources disease annotations
Description: A bronchiectasis that has material basis in mutation in the gene encoding the gamma subunit of the epithelial sodium channel.
Identifier: DOID:0080528
Synonyms: BESC3; bronchiectasis with or without elevated sweat chloride 3
Parent terms: is a autosomal dominant disease; is a bronchiectasis
Evidence codes: IEA electronic annotation

Associated genes (2):
- scnn1g.S (sodium channel, non voltage gated 1 gamma subunit S homeolog): implicated via orthology, IEA based on SCNN1G (Hsa)
- scnn1g.L (sodium channel, non voltage gated 1 gamma subunit L homeolog): implicated via orthology, IEA based on SCNN1G (Hsa)
